Organism: Sus scrofa
Source: Gene Ontology annotations
Aspect: biological process
Evidence codes: IEA electronic annotation

Genes annotated directly (1):
- HDAC6 (histone deacetylase 6): involved in, IEA

Further genes annotated to more specific terms (62):
AATF, ABCB10, AKIRIN2, AMFR, ATF3, ATF4, ATF6, ATXN3, BAG3, BHLHA15, CREB3, CUL3, DAXX, DERL2, DERL3, DNAJB12, DNAJB14, DNAJC18, DNAJC3, EDEM2, EDEM3, EIF2AK3, EIF2S1, ERLEC1, ERN1,
ERN2, ERO1A, HERPUD1, HERPUD2, HSF1, HSPA5, HSPB8, HSPD1, KLHL15, NFE2L2, OPTN, OS9, PARP16, PARP8, PTPN1, RHBDD1, RHBDD2, RNF126, RNF7, RPAP2, RTCB, SELENOS, SERP1, SERP2, STUB1,
TM7SF3, TMBIM4, TMBIM6, TMTC4, TSLIG1, UBR4, UBR5, VAPB, VCP, WFS1, XBP1, YOD1

GO term: cellular response to topologically incorrect protein
Any process that results in a change in state or activity of a cell (in terms of movement, secretion, enzyme production, gene expression, etc.) as a result of a protein that is not folded in its correct three-dimensional structure.
Identifier: GO:0035967
Parent terms: is a cellular response to stress; is a response to topologically incorrect protein
Child terms with annotated genes: cellular response to unfolded protein (51); cellular response to misfolded protein (12)
